# ribonuclease III activity

Organism: Rattus norvegicus
Source: Gene Ontology annotations
Aspect: molecular function
Evidence codes: IBA biological aspect of ancestor; IEA electronic annotation; ISO sequence orthology

Catalysis of the endonucleolytic cleavage of RNA with 5'-phosphomonoesters and 3'-OH termini; makes two staggered cuts in both strands of dsRNA, leaving a 3' overhang of 2 nt.

Genes annotated directly (3):
- Dicer1 (dicer 1 ribonuclease III): enables, IEA; ISO
- Drosha (drosha ribonuclease III): enables, IEA; IBA; ISO
- Mrpl44 (mitochondrial ribosomal protein L44): enables, IEA

Identifier: GO:0004525
Parent terms: is a RNA endonuclease activity producing 5'-phosphomonoesters, hydrolytic mechanism; is a double-stranded RNA-specific ribonuclease activity
